Organism: Caenorhabditis elegans
Source: WormEnrichr library GO Biological Process GeneRIF
Set type: genes linked to the term through PubMed papers that mention both

Genes (23):
- ari-1.1 (E3 ubiquitin-protein ligase ari-1.1)
- unc-45 (UNC-45/Cro1/She4 central domain-containing protein)
- emb-4 (AAA_12 domain-containing protein;DNA2/NAM7 helicase-like C-terminal domain-containing protein;Intron-binding protein aquarius)
- cpb-3 (Cytoplasmic polyadenylation element-binding protein 3)
- hpk-1 (Homeodomain-interacting protein kinase 1)
- skn-1 (BZIP domain-containing protein;Protein skinhead-1)
- hrde-1 (Argonaute protein hrde-1)
- hsf-1 (Heat shock transcription factor hsf-1)
- exc-7 (RRM domain-containing protein)
- daf-16 (Forkhead box protein O)
- gld-1 (Female germline-specific tumor suppressor gld-1)
- fcd-2 (FANCD2)
- atf-4 (Transcription factor atf-4 homolog)
- mbl-1 (Muscleblind-like protein)
- spr-5 (Lysine-specific histone demethylase 1)
- atg-9 (Autophagy-related protein 9)
- lem-3 (Ankyrin repeat and LEM domain-containing protein 1 homolog)
- max-1 (PH domain-containing protein)
- fncm-1 (FANCM (Fanconi anemia complex component M) homolog)
- alg-1 (Protein argonaute-1)
- ufd-2 (Ubiquitin conjugation factor E4 ufd-2)
- rab-10 (Ras-related protein Rab-10)
- ubc-18 (Ubiquitin-conjugating enzyme E2 ubc-18)

Gene set: protein processing (GO:0016485)
